Gene set: selectin
Organism: Homo sapiens
Source: Harmonizome dataset GeneRIF Biological Term Annotations
Set type: biological term
Association: gene-biological term associations from literature-supported statements describing functions of genes
Measurement: association by literature curation

Genes (25):
- NFKB1 (nuclear factor kappa B subunit 1)
- SLC35C1 (solute carrier family 35 member C1)
- SELE (selectin E)
- EPHB4 (EPH receptor B4)
- CD40LG (CD40 ligand)
- GCNT1 (glucosaminyl (N-acetyl) transferase 1)
- CD44 (CD44 molecule (IN blood group))
- CXCL1 (C-X-C motif chemokine ligand 1)
- VCAM1 (vascular cell adhesion molecule 1)
- SELP (selectin P)
- CCR4 (C-C motif chemokine receptor 4)
- SELL (selectin L)
- PODXL (podocalyxin like)
- SELPLG (selectin P ligand)
- EDN1 (endothelin 1)
- MUC1 (mucin 1, cell surface associated)
- CCR5 (C-C motif chemokine receptor 5)
- TNF (tumor necrosis factor)
- CXCL13 (C-X-C motif chemokine ligand 13)
- CRP (C-reactive protein)
- FUT7 (fucosyltransferase 7)
- ICAM1 (intercellular adhesion molecule 1)
- FUT4 (fucosyltransferase 4)
- CCR7 (C-C motif chemokine receptor 7)
- CXCR3 (C-X-C motif chemokine receptor 3)
